Gene-disease associations from all sources, text mining included, DisGeNET
Organism: Homo sapiens
Each line gives the genes, then the name.

DISC1 -> Severe recurrent major depression
FLNB, LBR, XRCC4, GDF5, NSMCE2 -> Severe short-limb dwarfism
DYRK1A -> Severe speech delay
AMH, BRD2 -> Sex Chromosome Disorders of Sex Development
WNT4, WNK4 -> Sex Reversal, Female, With Dysgenesis Of Kidneys, Adrenals, And Lungs
CYP19A1, CYP17A1 -> Sexual Infantilism
FLT4, PKD2L1 -> Sexual Sadism
DNAJB1, PDGFB -> Sexual inhibition
KISS1, KISS1R -> Sexual nondevelopment
SLC6A3 -> Sexual symptom
TLR2 -> Sexually Transmitted Diseases, Bacterial
TRPV4 -> Sexually disinhibited behavior
CSF3, GNRH1, IFNA2, IL6, OXT -> Sharp Headache
AMELY, MMP20, ENAM, WDR72, DSPP -> Shell teeth
RLS1 -> Shift work disorder
AANAT, CRY1, NFIL3, RORC, BHLHE40 -> Shift-Work Sleep Disorder
CHRNA2 -> Shivering
PTAFR -> Shock, Traumatic
MYH6, KMT2D -> Shone complex
BMP2, BMPR1B, GDF5 -> Short 2nd metacarpal
HOXA13, C12orf57 -> Short 2nd toe
GDF5 -> Short 3rd finger
FLNA, GNAS -> Short 3rd metacarpal
TBX3 -> Short 4th toe
TBX3 -> Short 5th toe
KCNH2, CACNA2D1, KCNJ2, KCNQ1 -> Short QT Syndrome 1
KCNJ2, KCNH2, KCNQ1 -> Short QT Syndrome 3
GHR, GHSR, STAT3 -> Short Stature, Idiopathic, Autosomal
WNT7A -> Short bowed radii
GCG -> Short bowel
FLNA -> Short chordae tendineae of the mitral valve
FLNA -> Short chordae tendineae of the tricuspid valve
LMNA, MUSK, ZMPSTE24, PHGDH -> Short cord
AHSG, ITGB6, SLC35A2 -> Short corpus callosum
TONSL -> Short dental roots
LBR -> Short diaphyses
HNRNPR, TBX5, GDF5, RNU4ATAC -> Short digit
FLNA, MAP3K7 -> Short distal phalanx of hallux
BMPR1B, COL2A1 -> Short distal phalanx of the 2nd finger
COL2A1 -> Short distal phalanx of the 3rd finger
